Gene list: map3k8
Organism: Homo sapiens
Source: Harmonizome dataset GeneRIF Biological Term Annotations
Set type: biological term
Association: gene-biological term associations from literature-supported statements describing functions of genes
Measurement: association by literature curation
mitogen-activated protein kinase kinase kinase 8. This gene is an oncogene that encodes a member of the serine/threonine protein kinase family. The encoded protein localizes to the cytoplasm and can activate both the MAP kinase and JNK kinase pathways. This protein was shown to activate IkappaB kinases, and thus induce the nuclear production of NF-kappaB. This protein was also found to promote the production of TNF-alpha and IL-2 during T lymphocyte activation. This gene may also utilize a downstream in-frame translation start codon, and thus produce an isoform containing a shorter N-terminus. The shorter isoform has been shown to display weaker transforming activity. Alternate splicing results in multiple transcript variants that encode the same protein. [provided by RefSeq, Sep 2011] (NCBI Entrez Gene Database, 1326)

Genes (7):
BRAF IL1B IRF3 IRF7 MAP3K8 NFATC2 PRKCZ
